Organism: Drosophila melanogaster
Source: Alliance of Genome Resources disease annotations
Evidence codes: IEA electronic annotation

Associated genes (1):
- TyrRS-m (Tyrosyl-tRNA synthetase, mitochondrial): implicated via orthology, IEA based on YARS2 (Hsa)

Disease: myopathy, lactic acidosis, and sideroblastic anemia 2
A myopathy, lactic acidosis, and sideroblastic anemia characterized by marked phenotypic variablity in time of onset and severity of symptoms that has material basis in homozyous or compound heterozygous mutation in YARS2 on 12p11.21.
Identifier: DOID:0111186
Synonyms: MLASA2; YARS2-RELATED CONDITION; YARS2-RELATED DISORDERS
Parent terms: is a myopathy, lactic acidosis, and sideroblastic anemia
